Organism: Homo sapiens
Source: miEAA, miRTarBase mature

microRNAs (29):
hsa-let-7b-5p, hsa-miR-1827, hsa-miR-183-5p, hsa-miR-205-3p, hsa-miR-218-5p, hsa-miR-302f, hsa-miR-361-5p, hsa-miR-3614-5p, hsa-miR-3672, hsa-miR-374c-3p, hsa-miR-383-3p, hsa-miR-4275, hsa-miR-4649-3p, hsa-miR-4786-5p, hsa-miR-485-5p, hsa-miR-5197-5p, hsa-miR-576-3p, hsa-miR-6500-3p, hsa-miR-6801-5p, hsa-miR-6808-5p, hsa-miR-6864-3p, hsa-miR-6884-5p, hsa-miR-6893-5p, hsa-miR-7160-5p, hsa-miR-769-5p,
hsa-miR-7977, hsa-miR-8055, hsa-miR-873-5p, hsa-miR-940

microRNA set: GSPT1
